Organism: Homo sapiens
Source: GenCC gene-disease validity submissions

Genes (1):
- PEX6 (peroxisomal biogenesis factor 6): definitive (autosomal recessive, G2P) PMID:26387595

Disease: peroxisome biogenesis disorder 4B
Identifier: MONDO:0013931
